cell junction assembly (GO:0034329)
Rattus norvegicus, miEAA, GO Annotations indirect mature

microRNAs (2):
- rno-miR-133a-5p
- rno-miR-141-3p
